Organism: Homo sapiens
Source: Probes & Drugs

Targets (39):
- EPHB2 (EPH receptor B2): inhibitor; biochemical pActivity 7.77
- PDXK (pyridoxal kinase): inhibitor; biochemical pActivity 5.91
- ACVR2B (activin A receptor type 2B): inhibitor; biochemical pActivity 7.1
- RET (ret proto-oncogene): inhibitor; biochemical pActivity 7.16; cellular pActivity 8.52
- STRADA (STE20 related adaptor alpha): inhibitor; biochemical pActivity 5.75
- EPHB1 (EPH receptor B1): inhibitor; biochemical pActivity 7.6
- SRC (SRC proto-oncogene, non-receptor tyrosine kinase): inhibitor; biochemical pActivity 6.05
- YES1 (YES proto-oncogene 1, Src family tyrosine kinase): inhibitor; biochemical pActivity 6.25
- EPHA1 (EPH receptor A1): inhibitor; biochemical pActivity 9.11
- ACVR1B (activin A receptor type 1B): inhibitor; biochemical pActivity 6.02
- STK11 (serine/threonine kinase 11): inhibitor; biochemical pActivity 5.92
- GRK2 (G protein-coupled receptor kinase 2): inhibitor; biochemical pActivity 5.78
- HCK (HCK proto-oncogene, Src family tyrosine kinase): inhibitor; biochemical pActivity 6.36
- TGFBR1 (transforming growth factor beta receptor 1): inhibitor; biochemical pActivity 5.85
- EPHA4 (EPH receptor A4): inhibitor; biochemical pActivity 7.94
- ABL1 (ABL proto-oncogene 1, non-receptor tyrosine kinase): inhibitor; biochemical pActivity 6.9
- ABL2 (ABL proto-oncogene 2, non-receptor tyrosine kinase): inhibitor; biochemical pActivity 7.62
- FRK (fyn related Src family tyrosine kinase): inhibitor; biochemical pActivity 7.77
- FN3KRP (fructosamine 3 kinase related protein): inhibitor; biochemical pActivity 6.11
- RIPK2 (receptor interacting serine/threonine kinase 2): inhibitor; biochemical pActivity 8.5; cellular pActivity 7.7
- EPHA2 (EPH receptor A2): inhibitor; biochemical pActivity 7.89
- GAK (cyclin G associated kinase): inhibitor; biochemical pActivity 6.26
- RIPK3 (receptor interacting serine/threonine kinase 3): inhibitor; biochemical pActivity 7.04
- TAOK1 (TAO kinase 1): inhibitor; biochemical pActivity 5.77
- MAPK14 (mitogen-activated protein kinase 14): biochemical pActivity 6.3
- LYN (LYN proto-oncogene, Src family tyrosine kinase): inhibitor; biochemical pActivity 6.09
- EPHB3 (EPH receptor B3): inhibitor; biochemical pActivity 8.04
- BMPR1B (bone morphogenetic protein receptor type 1B): inhibitor; biochemical pActivity 6.04
- EPHA5 (EPH receptor A5): inhibitor; biochemical pActivity 8.14
- PKMYT1 (protein kinase, membrane associated tyrosine/threonine 1): biochemical pActivity 6.23; cellular pActivity 7.26
- EPHB4 (EPH receptor B4): inhibitor; biochemical pActivity 8.14
- KDR (kinase insert domain receptor): biochemical pActivity 6.73
- TGFBR2 (transforming growth factor beta receptor 2): inhibitor; biochemical pActivity 7.13
- CSK (C-terminal Src kinase): inhibitor; biochemical pActivity 5.74
- TESK2 (testis associated actin remodelling kinase 2): inhibitor; biochemical pActivity 6.62
- LCK (LCK proto-oncogene, Src family tyrosine kinase): inhibitor; biochemical pActivity 6.15
- PTK6 (protein tyrosine kinase 6): inhibitor; biochemical pActivity 7.12
- FYN (FYN proto-oncogene, Src family tyrosine kinase): inhibitor; biochemical pActivity 6.4
- BCR (BCR activator of RhoGEF and GTPase): inhibitor; biochemical pActivity 8.07

Compound: GW559768X
